Gene list: PMC9040018-mmc26.xlsx-SAQPAG-MET MET
Species: Homo sapiens
Database: Enrichr library Rummagene kinases
Study: PMC9040018
Set type: gene sets mined from supplementary tables of open-access papers
Resource: https://rummagene.com/

Genes (882):
UBE2L5, LEF1, PLK1, BCL2L11, EEF1G, CFLAR, TRAF1, NKIRAS2, UBE2D2, RBPJ, SNCA, FBP1, ATRX, SCAMP1, COL4A1, SOS1, CCR5, STAT5B, PSMB7, PSMB4, EEF1A1, POM121B, TIMP2, RPA2, PDGFRA,
VEGFA, LCN2, SHANK1, BCLAF1, NBN, PRKCI, PTPRZ1, SH2B2, COL2A1, SPARC, TNK2, PECAM1, BTC, FBLN1, HSD17B10, GBP2, CA12, COL25A1, SSX6P, KHSRP, PPM1A, RGS16, TP53, TPT1P8, TOP2A,
AURKA, PTPN1, TCF3, STUB1, LYN, CMA1, RELA, MAP3K3, HIF3A, KPNA2, TGFBR1, HSP90AB3P, GFI1B, TBL1X, GATA1, CSNK2A1, SNAPIN, ERBIN, MAP3K5, FGF2, NCSTN, ARHGEF1, PRKCD, ELP2, RAD50,
ATP5F1C, PRSS3P2, MAPK8IP1, MSH2, HBEGF, ERRFI1, ITGB3, KDR, PTPRU, ZNF467, IQGAP1, SSX2, CSNK2A2, FOXO4, DAXX, CTNNBIP1, RXRA, CDK6, BRCA2, PLCG2, HSP90B1, CENPC, PTPRM, MED1, GNAI1,
KLC1, AREG, IRS2, BTRC, FES, PRKCA, RBBP8, SMAD3, BHLHE40, PRKAR1A, BACH1, MNAT1, E2F1, DOCK7, HAPLN1, POLR2A, EPHA2, HIPK3, CASP5, ERBB3, MED19, MNDA, COL4A6, SNX2, MMP25,
NLK, PRSS2, LRP1B, APBA2, MAST2, TUBB2A, PAX5, SRGN, APC, SPSB1, PLXNB1, KHDRBS1, GNAI2, HIF1A, ATF1, CXCR4, DHX9, CALCOCO2, MCM2, TCF7L1, EEF1A1P5, IL6R, APOE, CORT, SMC1A,
RASA1, MX2, IL1B, MAPK3, HIPK1, HIF1AN, PTPN14, CALM1, IL7R, MASP1, VEGFD, CSNK2A3, BSG, PTPN13, ACACA, RPS6KA1, HGS, SQSTM1, PTPRJ, ERBB2, UTP14A, SERPINA3, RAD9A, RAD51, TUBA3C,
HGF, RAF1, TIMP1, NDUFA13, NTRK1, DMAP1, REL, CEACAM5, HRK, PSG3, H4C9, S100A7P3, SSX4B, HSP90AA1, GRB10, FBXL5, TPT1, SPTBN4, EIF2AK2, CTNND1, STK11, SSTR2, SKP1, BCL2, FGFR3,
PKD1, COL4A4, NAE1, RFC1, VAV1, PLEC, ARHGEF12, CLDN1, FRS3, PKP2, PIN1, MMP9, ARNT2, ITM2B, RBBP4, MAGED1, ESR1, DNMT1, SNCB, CEACAM6, SSX7, GNA13, PTPN11, CHUK, DSC3,
CDKN2A, CLDN4, H4C16, JUND, PSG6, IDE, GBP1, FTL, ABRAXAS1, TGFBR3, PYHIN1, FAS, POM121C, CREBBP, ACHE, PTPRB, AMH, PPARA, MMP7, FANCD2, GSN, USF2, CBL, PDIA4, FADD,
PER1, NFKBIA, PLG, TRAF2, CEACAM1, GRIN1, KRT7, NRP1, CTBP2, DAB1, MMP13, CIC, AXIN2, MAST1, CASP8, HSPG2, HOXA9, PSEN2, BECN1, BRCC3, GAB1, PRSS3, ACVRL1, BAD, IFNAR1,
PKN1, H4C11, IL2RB, CALR, RPS6KA5, DAP3, SMAD4, ELK1, CLEC3B, KIDINS220, INPPL1, ARNT, CTNNA1, PSEN1, FOXM1, PITX2, PTK2, COL1A2, ENG, CASP3, CAV3, KPNA1, RECQL5, MAGI3, SDC1,
MYT1, CCNB1, MAGI2, MAP3K7, MOAP1, AR, SEC13, IL6ST, CSF3R, BAG6, EFNA3, FN1, ZPR1, RAP1A, PTPRS, CDH3, APEX1, HIPK2, SSX3, ATP1B1, CDK4, APPBP2, AGTR1, YWHAE, DVL3,
PPID, CSK, RIPK2, NRBP1, SFN, HNF1A, ZFYVE9, CCL2, CAV2, DLG5, H4C8, ACTL6B, ITGB8, EPB41, ANXA1, PTPN6, NEDD4L, FANCA, TNFRSF10A, HTRA2, CDKN1A, PTPRK, VCAN, VRK3, COL18A1,
CAMLG, FNTA, DOK2, DNAJA3, PPHLN1, NGFR, CEP55, EP300, TGFB1, CSE1L, COPS6, TNFRSF10D, TBK1, HOXB7, INTS11, CD44, PLD1, ARRB2, MX1, TIAM1, EFNA1, DVL1, STAT5A, CDK5R1, YY1,
BARD1, AKT1, KPNA6, ACTR3, PCNA, GADD45GIP1, XRCC6, PAX3, ATR, IL23R, SMAD2, PSMA5, NGF, ACTA1, VAV3, H4C1, IKBKG, ITGB6, NELFB, RB1, PIK3R2, GRIK2, CDK7, HADHB, HSP90B2P,
SLC2A4, CALM3, XPO6, CEBPB, NCOA1, PSMB6, PICK1, DPT, IL1RAP, SUMO1, GRB7, COPS5, MAPK6, TOB1, CSNK1D, XRCC1, DVL1P1, SYK, YAF2, TIMP3, HMMR, RANBP10, CTSD, CEACAM7, PLD2,
BMP2, AXIN1, BAG1, ETS1, BLMH, LCK, BRAP, H2AC8, LAMA1, ELP1, NR3C1, S100A7A, MVP, DLG1, BID, CSNK1A1, NUMB, ANTXR1, NCK1, TUBA1B, SPN, CTNND2, MAP3K14, NKIRAS1, NEDD9,
BMAL1, GADD45G, MPP1, APP, VIM, SEC31A, EZR, PIK3R1, MUC1, SSX1, AVEN, RRM2, PTPN2, PKMYT1, PLSCR1, EGF, MPP2, PGK1, STAP2, TP53BP1, KIF23, CDH2, UTP14C, HSP90AB1, CASP6,
RET, PXN, EIF3I, PSMB5, TP53BP2, LDLRAP1, CHD8, TJP1, EPS15, RIPK1, PRKD1, MAP2K1, HBA1, COL1A1, PTMA, ARRB1, EGFR, MAPK8, YES1, CCND1, MCRS1, BMP3, GHR, PKIA, JAK3,
TP73, BAK1, ANXA5, NFYA, C1QBP, UBE2I, CHD3, H2AX, ANG, H1-1, SACK1D, CXCL12, ICAM1, SSX9P, SHB, DNM2, MAPK1, BCL3, SH2B1, SELE, KISS1, GNA12, TBL1Y, TMBIM6, HMOX2,
THBS1, RPL13, MMP1, CAPN3, IRS1, ACP1, PITPNA, GLB1, GADD45A, JUNB, MT-CO2, FLT1, APBA3, COL7A1, VHL, MMP2, CRYAA, FLNA, INPP5D, ERC1, PSG7, STAT1, NAA10, SIVA1, DCN,
EFNA2, GATA2, LGALS3, A2M, RPS2, TRRAP, CDH24, NID1, TNFRSF10C, CRYAB, IFNAR2, PML, NUFIP1, CHGB, ZHX1, MCM5, CCNA2, STMN1, CSF2RB, PMAIP1, SNX4, TGFBR2, CCP110, DYNLL1, ABL1,
COMMD1, IRAK1, LTBP4, CAPN1, ZNF148, COL4A3, PSG8, AIMP2, H4C15, GLMN, STAT3, GAPDH, COL4A5, GTF2I, H2AC4, NHERF1, H4C3, PSG9, KAT5, CAMK2G, BNIP3, RACK1, PSMC3, APBB3, GSK3B,
FGFR1, TNFRSF10B, H4C14, UBR1, PRSS1, FYN, IKBKB, ECT2, P2RY2, HBA2, MICAL1, BAX, SPP1, TUBB, TLE1, SHC1, CNR1, SPOCK3, PPP1CA, FGFR4, H4C12, TNC, SHC3, ITGA5, ACTB,
POM121, DEDD, ITSN1, SLA, MAP3K4, SOX1, TNFSF11, ACAN, KRT8, ADAP1, SNX1, KRT1, PTPRF, CDK2, NCK2, HCK, APBA1, CDK5, CREB1, CCL7, GNAQ, FSCN1, SOS2, UBB, CTTN,
H4C2, HUWE1, RUVBL2, MLH1, CDH1, H4C4, GNA11, BUB1, APAF1, EFNA5, BOC, CASP2, MDM2, PRKACA, RAB8B, CDC25C, BNIP3L, CDH15, GRIN2D, NFKB2, CASP1, RANBP9, CCR1, HDAC1, LARP1,
RBM5, IGF1R, HNRNPAB, SYNGAP1, CEBPA, SRC, PSMA3, SOCS1, HOXC10, SH2D2A, HABP4, PLCG1, TSG101, SSX4, FKBP8, UBE2E3, PSMB1, FRS2, NCOA2, CD82, DCLRE1C, SLC25A4, MAST3, MAGI1, CSNK2B,
CCN2, CENPB, E2F4, SSX8P, VMA22, RAC1, CUL1, CASP4, DCTN2, IL2RA, EGLN2, VTN, FBXW11, CASP7, PIAS3, TUBA3D, FOXO1, LMO4, ATM, PTPN18, SSX2B, FHL2, IGFBP3, TRIP10, RBBP7,
ITGAV, RAPGEF2, NDN, CDH5, JAK1, UBE2D3, CAV1, JAK2, MED21, STAM2, PTEN, TUBG1, MAP3K2, SERBP1, SLC3A2, COPS3, MIDN, SALL1, DEDD2, SDC2, NCOR2, YWHAZ, SOX17, KRT18, APBB1,
CBLC, BRIP1, CAMK2A, FLOT1, ITGB4, CBY1, H4C13, RAI1, IKZF3, S100A7, BRCA1, PTK2B, POLR2K, BMX, GNB2, WIZ, LCP2, ATP1A1, VAV2, LUM, CALM2, LEPR, RNF126, SNRPD2, CLTA,
BACE1, HDAC2, DAPK3, BNIP1, PSMA4, APBB2, NF1, TFAP2A, HTT, ZNF219, PAK1, ITGA2, LTBP3, FASLG, MYOD1, CDC25A, PLD3, KNG1, MCM7, TP63, GIPC1, ARHGAP32, CDC34, HSPB1, ITGB7,
TCF7L2, MCM3, H4C5, CRK, MATK, WEE1, GNA14, ANK1, ELF3, GLOD4, PSAP, HAX1, GPC1, EIF6, VCP, CBLB, MAP2K5, CTBP1, HES1, CLU, NPM1, ACP3, CTNNB1, NUMBL, SNX6,
PITPNM1, RUVBL1, CHEK2, MMP14, CD74, PSMA7, JUN, BCAP31, PSG1, PDGFRB, CASP9, FER, RTN4, NR5A1, F12, H4C6, NF2, BCL2L1, HSP90AA4P, POU2F1, DLG4, SSX5, CD4, NFKBIB, PSG4,
PSMA1, PDIA3, BCAN, UBE2L3, HSF1, UBE2D1, SMARCA4, JMJD1C, COL4A2, SST, SHANK2, HDAC3, TSHR, PTN, NFKB1, GRB2, ERBB4, KRT17, EPS8, CCNA1, NMI, TGFA, VDAC1, TUBA4A, BGN,
JUP, CLSPN, LRP1, SP1, USP9X, GBP3, FLT4
